Gene set: Lymphoblastoid BTO:0000773 HM34.
Species: Homo sapiens
Database: Enrichr library ProteomicsDB 2020
Set type: proteins with high abundance in a cell line or tissue by mass spectrometry
Resource: https://www.proteomicsdb.org/

Genes (592):
AAGAB, AAMP, ABCF3, ACAP1, ACTR1B, ACTR5, ADAT1, ADH6, ADPRS, AGAP3, AGFG2, AHDC1, AIP, AKT2, ALG11, ALKBH1, ALMS1, AMOT, AMPD3, ANKIB1, ANKRD17, ANKRD44, ANKRD52, AP4E1, AP5Z1,
APOBEC3F, APPL1, ARFGAP2, ARFGAP3, ARFGEF2, ARHGAP30, ARHGAP39, ARID1B, ARL1, ARL2, ASH2L, ATAD2, ATAD3B, ATP11C, ATP2B3, ATP8B3, ATPAF1, BAP18, BARD1, BCAR1, BCAR3, BCL2L13, BCL7A, BCOR, BDH2,
BET1L, BIRC6, BLK, BLNK, BRD4, BRIX1, BTK, C19orf53, C1orf174, C1orf35, C2orf69, C3orf38, C6orf47, CAPN7, CASC3, CASZ1, CBFA2T2, CCDC124, CCDC25, CCDC86, CD2AP, CDC73, CDK12, CDK5RAP1, CDS2,
CEND1, CENPV, CEP350, CEP43, CERS4, CHAC2, CHCHD7, CHMP2B, CIAO1, CIRBP, CKAP5, CLDND1, CLIC6, CLP1, CLPTM1L, CNOT7, COG4, COMMD1, COPB1, COPS7A, CORO2A, COX18, COX7A2L, CPSF2, CPSF6,
CR2, CRACR2A, CSNK1D, CSPP1, CTDP1, CTU1, CUL2, CWC22, CWC27, CWF19L2, CYB561A3, CYB5R4, CYP20A1, CYSTM1, CYTIP, DBT, DCTN3, DCTN6, DDX18, DDX24, DDX46, DDX54, DEK, DENND1C, DHRS1,
DHX16, DIAPH2, DIMT1, DIS3L2, DKC1, DNAJA3, DNAJB14, DNAJC1, DNAJC21, DNAJC9, DNM2, DNMBP, DVL2, E2F4, ECE2, EDC4, EFTUD2, EIF2AK3, EIF2B5, EIF4G2, ELP6, EMC10, EMC2, EMG1, EPC1,
EPM2AIP1, ERCC5, ETS1, EVI2B, EVI5, EXOSC6, EXOSC9, EYA3, FAAP100, FAM124A, FARS2, FASTKD1, FBXO11, FBXO6, FBXO7, FBXW11, FCER1G, FKBP15, FNBP4, FRMD8, GABARAPL2, GALK2, GCA, GGA2, GINS2,
GLA, GMPPB, GNAO1, GNB3, GNL2, GOLGA2, GPHN, GPKOW, GPR107, GSDMD, GTF2F1, GTF2IRD1, GTPBP3, GTPBP4, GTSE1, H6PD, HDAC6, HDDC2, HDHD2, HERC5, HLA-DMB, HLA-DOB, HLA-DRB5, HNRNPA0, HPS5,
HSDL2, HUS1, IAH1, IDH3G, IFI35, IGHA2, IKZF3, ING1, INPP5D, INSR, INTS2, IPO8, ITGAL, ITGB8, JAK1, JUND, KCNN4, KCTD5, KDM4B, KDM4C, KDM6A, KIF5A, KIF7, LAMP3, LARP6,
LATS1, LCLAT1, LGALS9, LGMN, LIG1, LILRB1, LIPE, LMTK2, LRRFIP1, LRSAM1, LRWD1, LYST, MAN1A1, MAN1A2, MANSC1, MAP7D1, MARCHF6, MARK2, MARK3, MAST3, MAT2B, MBD3, MCAT, MDC1, MED23,
MEF2D, METTL17, METTL5, MFAP1, MFF, MGLL, MICAL1, MIEN1, MIER1, MITD1, MLH1, MMAA, MNDA, MOB3A, MORF4L2, MOSPD2, MPG, MRE11, MRPL2, MRPL21, MRPL23, MRPL37, MRPL39, MRPL41, MRPL45,
MRPL48, MRPS18A, MRPS21, MRPS22, MRPS9, MSH3, MT-ND1, MT-ND3, MT-ND4, MTDH, MTF2, MTHFR, MTIF2, MTMR14, MTMR6, MTX1, MVD, MYH11, NAA10, NAA20, NAT1, NCAPD2, NCBP1, NCBP2, NDC80,
NDEL1, NDOR1, NDUFA9, NDUFAF4, NDUFB5, NDUFB6, NDUFS3, NFKB1, NFKB2, NFKBIE, NFYA, NLE1, NME7, NOB1, NOC3L, NOC4L, NOL6, NOL8, NSDHL, NSMCE4A, NSRP1, NUDT1, NUDT16, NUDT18, NUF2,
NUFIP2, NUP107, NUP205, NUSAP1, ORC6, OSGEPL1, OTUD7B, PACS1, PALM2AKAP2, PARP14, PCID2, PCYT2, PDE6D, PDHB, PDS5A, PDS5B, PDXP, PDYN, PFN3, PHF12, PHF21A, PHKA2, PIK3C3, PIK3R4, PITPNA,
PLCL2, PLEKHD1, PLEKHO1, PLSCR3, PLXNA2, PNPLA4, POLB, POLD3, POLE, POLE3, POLI, POLR1E, POLR1F, POLR3B, POLRMT, PPCDC, PPCS, PPIG, PPM1B, PPP1R12B, PPP3CB, PPP4C, PPP4R1, PPP4R2, PPP4R3B,
PREPL, PRKAR2A, PRKD3, PRKRA, PRMT2IP, PRPF31, PRRC2C, PSMC1, PSMG1, PSMG3, PTER, PTGR2, PTPMT1, PTPRCAP, RAB27A, RAB3GAP1, RAB4A, RAB4B, RAB5A, RAB8B, RABEP2, RABGAP1L, RABGEF1, RACGAP1, RAD1,
RAD17, RANGAP1, RAP2B, RASSF5, RBM15, RBM26, RBM5, RBM6, RBPJ, RCSD1, REEP4, REL, REPS1, REST, RGL2, RGS19, RGS3, RHBDD2, RHOT1, RIOK1, RMI1, RNF146, RNGTT, RNMT, RPAP1,
RPRD1A, RPS6KB2, RRM2, RRN3, RRP1, RRP7A, RRS1, RTEL1, RWDD1, RWDD2B, SARS2, SART1, SCAF11, SCAI, SCFD1, SEC23B, SEH1L, SEMA4A, SENP6, SETD1A, SETX, SH3BP4, SIK2, SIT1, SLAIN1,
SLC16A10, SLC25A12, SLC25A19, SLC25A46, SLC39A11, SLC7A6OS, SLC9A7, SLIT1, SLX9, SMAD4, SMARCAL1, SMARCB1, SMARCC2, SMARCD2, SMARCE1, SMC4, SNF8, SNRPB, SNX14, SNX25, SP100, SRBD1, SREBF2, SRRM2, SRRT,
SRSF4, STARD13, STARD9, STAU2, STK38L, STX12, STX4, SUZ12, SWAP70, SYNRG, TAF3, TASP1, TBC1D10A, TBC1D2B, TBX3, TCF20, TCHH, TCIRG1, TDRD7, TGS1, THG1L, THOC1, THOC5, THUMPD1, TIFA,
TIMM21, TMA16, TMC8, TMCC3, TMEM167A, TMEM208, TMEM209, TNFAIP8, TNFSF11, TNIP1, TNRC18, TNRC6C, TOE1, TOMM5, TOMM70, TOPAZ1, TOR1AIP1, TPCN1, TPR, TRAPPC11, TRAPPC12, TRAPPC5, TRAPPC6B, TRERF1, TRIM5,
TRIP12, TRIP4, TRMT1L, TRMT6, TSG101, TSR1, TTC21B, TTC39C, TTF1, TTN, TUT1, TYK2, UBA3, UBE2E3, UBE2M, UBE2R2, UBTF, UBXN4, UEVLD, UFD1, UGGT1, UNC119, UPF1, UPF3B, UQCRQ,
URI1, USP15, USP18, USP34, USP4, USP40, USP7, UTP14A, UTP18, UTP20, VAMP5, VARS2, VHL, VPS4B, WAPL, WBP4, WDR26, WDR33, WDR82, WIPI2, XAB2, XPO6, YIPF5, YTHDF1, YTHDF2,
ZBTB11, ZBTB2, ZC3H14, ZC3H15, ZC3H4, ZC3H8, ZCCHC7, ZCCHC9, ZDHHC5, ZNF318, ZNF384, ZNF598, ZNF622, ZNF668, ZNF706, ZNF891, ZWILCH
